Organism: Homo sapiens
Source: Rat Genome Database disease ontology annotations
Evidence codes: IAGP association of genotype and phenotype

Genes annotated directly (1):
- PAICS: IAGP from ClinVar; IAGP from OMIM; IAGP from ClinVar PMID:25741868

Disease: PHOSPHORIBOSYLAMINOIMIDAZOLE CARBOXYLASE DEFICIENCY
This disease is an autosomal recessive disorder characterized by multiple congenital anomalies and early neonatal death.
Identifier: DOID:9000051
Synonyms: PAICSD
Parent terms: is a autosomal recessive disease; is a Multiple Abnormalities
